Giardiasis
Homo sapiens, Harmonizome dataset DisGeNET Gene-Disease Associations

A parasitic protozoa infectious disease that involves infection of the small intestine by a single-celled enteric protozoan parasite Giardia intestinalis. The symptoms include greasy and malodorous stools, diarrhea, abdominal pain, bloating, nausea, and vomiting. (Human Disease Ontology, DOID_10718)

Link: https://www.disgenet.org/browser/0/1/0/C0017536
Set type: disease
Association: gene-disease associations curated from genetic association studies
Measurement: genetic association by data aggregation from genome-wide association and other genetic association studies

Genes (46):
ACTB AGL AHSA1 AIMP2 AKT1 CACNA1B CCL27 CEL CRK CRYL1 CTSB CXCL8 EGF EPHB2 GLUD1 GPR162 GRAP2 H6PD HPRT1 HSP90AA1 IFNG IL17A IL23A IVD MAPK1
MAPK14 MBL2 MPO NLRP3 PARP9 PLG POLDIP2 PRDX5 PTPA RAD52 RNF19A SF3B4 SLC27A5 SNAP25 STX2 TGFB1 TLR2 TPI1 TUBA1B UGDH UPP1
